Structure: hypodermis (part 4 of 4)
Species: Caenorhabditis elegans
Database: WormBase anatomy annotations
Description: Epidermal layer.
Identifier: WBbt:0005733
Parent terms: is a Tissue; part of epithelial system
Child terms with annotated genes: anterior hypodermis (1492); rectal epithelium (1566); hook hypodermis (3); tail hypodermis (925); hypodermal cell (2946)
Further genes annotated only to more specific terms: 2107

Genes expressed here: enriched, WBPaper00037950; WBPaper00065841, continued:
C08E8.10, gst-20, alh-3, ctg-1, mltn-3, K10D3.6, T24D3.2, Y38F1A.8, C15C6.1, M7.12, pmp-2, col-181, col-106, slc-25A29, Y50D4B.4, H13N06.2, col-120

Genes expressed here: enriched, WBPaper00037950; WBPaper00051245; WBPaper00065841 (16):
- aagr-4 (Glycoside hydrolase family 31 N-terminal domain-containing protein)
- alh-9 (Putative aldehyde dehydrogenase family 7 member A1 homolog)
- amdh-1 (putative imidazolonepropionase)
- col-38 (Cuticle collagen 38)
- col-77 (Nematode cuticle collagen N-terminal domain-containing protein)
- col-90 (Putative cuticle collagen 90)
- cpn-2 (Calponin-homology (CH) domain-containing protein;Transgelin)
- F25E5.8 (Histidine-rich glycoprotein;S39A8 protein)
- F29C6.1 (Glutaredoxin domain-containing protein;TCTP domain-containing protein)
- F36A2.3 (Malate dehydrogenase)
- K09H9.8 (uncharacterized protein)
- K11G9.5 (Major facilitator superfamily (MFS) profile domain-containing protein)
- nsy-4 (Clc-like protein)
- oac-46 (Acyltransferase 3 domain-containing protein)
- R11F4.1 (putative glycerol kinase)
- T25B9.1 (Aminotransferase class I/classII large domain-containing protein)

Genes expressed here: enriched, WBPaper00037950; WBPaper00050990 (85):
- alh-10 (Aldehyde dehydrogenase domain-containing protein)
- B0034.7 (PBCV-specific basic adaptor domain-containing protein)
- best-21 (Bestrophin homolog)
- C01H6.8 (Sensitive to high expression protein 9, mitochondrial;uncharacterized protein)
- C17G10.7 (uncharacterized protein)
- C34B2.11 (uncharacterized protein)
- C34C12.6 (CRAL-TRIO domain-containing protein C34C12.6)
- C34C6.3 (EGF-like domain-containing protein)
- C35A11.2 (uncharacterized protein)
- C35A5.3 (Major facilitator superfamily (MFS) profile domain-containing protein)
- C40A11.2 (BTB domain-containing protein)
- C44C1.1 (G protein-coupled receptor)
- C48B4.13 (uncharacterized protein)
- C50B6.9 (Serine aminopeptidase S33 domain-containing protein)
- C53D6.7 (Galectin)
- clc-5 (Clc-like protein 5)
- col-128 (Col_cuticle_N domain-containing protein)
- cpd-1 (Peptidase M14 domain-containing protein)
- dach-1 (CYtochrome P450 family)
- dao-4 (Protein dao-4)
- dct-5 (Protein dct-5)
- dpy-1 (VWFA domain-containing protein)
- dpy-20 (Protein dumpy-20)
- EEED8.15 (PHR domain-containing protein)
- erp-44.2 (Endoplasmic reticulum resident protein 44.2)
- exc-6 (Excretory canal abnormal protein 6)
- F14B8.4 (uncharacterized protein)
- F21H7.12 (uncharacterized protein)
- F26A1.9 (Coiled-coil domain-containing protein)
- F29G6.1 (Kazal-like domain-containing protein)
- F32H5.3 (FMRF-Like Peptide)
- F35C12.3 (Phospholipase A1)
- F41C3.7 (Ovule protein;WD_REPEATS_REGION domain-containing protein)
- F43C11.3 (uncharacterized protein)
- F43H9.4 (Glycine N-acyltransferase-like protein)
- F49C5.11 (DUF281 domain-containing protein)
- F52E4.5 (Fucose-specific lectin)
- F59A6.10 (TIL domain-containing protein)
- glam-1 (Glia associated membrane protein glam-1)
- grsp-3 (Glycine Rich Secreted Protein)
- gtnt-39 (Glycosyltransferase family 92 protein)
- idpb-3 (Intrinsically Disordered Protein, class B)
- jtr-1 (Protein JTB)
- K01B6.3 (uncharacterized protein)
- K03B8.8 (Conserved secreted protein)
- K03D3.2 (TransThyretin-Related family domain)
- K04F1.9 (Colanic acid biosynthesis protein;TransThyretin-Related family domain)
- K08B4.7 (Cystatin)
- K08E7.4 (uncharacterized protein)
- K08H10.6 (Major facilitator superfamily (MFS) profile domain-containing protein)
- lips-17 (LIPaSe related)
- math-32 (pseudo)
- mps-3 (MiRP K channel accessory Subunit)
- mrpl-35 (Large ribosomal subunit protein bL35m)
- nhr-20 (Nuclear hormone receptor family member nhr-20)
- nstp-10 (GDP-fucose transporter;Sugar phosphate transporter domain-containing protein)
- ptr-10 (SSD domain-containing protein)
- R05G9R.1 (uncharacterized protein)
- R07B1.5 (uncharacterized protein)
- R07E3.7 (uncharacterized protein)
- R08D7.7 (putative sugar kinase R08D7.7)
- R09F10.8 (DOMON domain-containing protein)
- rec-8 (Meiotic recombination protein rec-8)
- rga-2 (Rho GTPase-activating protein 20)
- skr-10 (Skp1-related protein)
- smc-4 (Structural maintenance of chromosomes protein 4)
- suex-1 (Protein suex-1)
- T05C1.3 (uncharacterized protein)
- T11G6.3 (Major facilitator superfamily (MFS) profile domain-containing protein)
- T21D12.14 (uncharacterized protein)
- T28A11.6 (pseudo)
- tbb-6 (Tubulin beta chain)
- twk-5 (Potassium channel domain-containing protein)
- wrb-1 (Guided entry of tail-anchored proteins factor 1)
- Y38H6C.16 (EXPERA domain-containing protein)
- Y39G10AR.16 (uncharacterized protein)
- Y41G9A.5 (Prion-like-(Q/N-rich)-domain-bearing protein)
- Y50D4B.2 (Saccharopine dehydrogenase-like C-terminal domain-containing protein;Sacchrp_dh_NADP domain-containing protein)
- Y59H11AR.4 (Amino acid transporter transmembrane domain-containing protein)
- Y6D1A.2 (RING-type domain-containing protein)
- ZC434.9 (ShKT domain-containing protein)
- zfyv-19 (FYVE-type domain-containing protein)
- ZK1055.4 (Nucleotide-diphospho-sugar transferase domain-containing protein)
- ZK669.3 (GILT-like protein ZK669.3)
- ztf-23 (C2H2-type domain-containing protein)

Genes expressed here: enriched, WBPaper00037950; WBPaper00050990; WBPaper00051245 (9):
- F26G1.2 (DUF4316 domain-containing protein;Signal peptide protein)
- Y58A7A.1 (Copper transport protein)
- F47B8.8 (Aminopeptidase N-like N-terminal domain-containing protein)
- Y71F9B.9 (3-hydroxyacyl-CoA dehydrogenase)
- cpin-1 (Amidohydrolase-related domain-containing protein)
- T03G6.1 (DUF7596 domain-containing protein)
- aqp-8 (Aquaporin-9)
- lact-5 (Beta-lactamase-related domain-containing protein)
- F55D12.2 (CRAL-TRIO domain-containing protein)

Genes expressed here: enriched, WBPaper00037950; WBPaper00061340; WBPaper00065841 (46):
abu-13, C02E7.6, C02E7.7, C15F1.1, C26B9.3, C35A5.11, C55A6.12, cnc-3, cnc-6, cut-2, cyp-13B1, dbd-19, dbd-5, F01D5.6, F10D11.6, F15B9.8, F17H10.2, F33D4.6, F36H9.5, F41D9.2, F41F3.3, F46C8.8, F56D3.1, far-5, H03E18.1,
H42K12.3, hog-1, lgc-45, lips-9, lon-8, lpr-7, mlt-8, nlp-33, ptr-18, R02E4.3, R07E3.6, slc-36.5, spp-13, T06A4.3, T10H9.8, ttr-59, txdc-12.1, Y102A11A.5, Y51A2D.18, Y57G11A.4, ZK180.5

Genes expressed here: enriched, WBPaper00037950; WBPaper00061340 (63):
B0334.13 bus-28 C01G6.9 C06C3.10 C15A11.4 C26B9.2 clec-78 col-165 col-76 cpg-8 cut-6 cutl-14 dbd-2 dbd-4 dpy-10 dpy-17 dpy-2 dsl-6 elo-4 F18E3.13 F23H12.5 F26E4.3 F28C6.5 F32D8.3 F39D8.3
F40A3.2 F40A3.3 F40H3.3 F41E6.12 F46G11.6 F47B8.10 F53F4.15 K08E7.5 lgc-22 lpr-4 lpr-5 mam-3 mltn-12 ptr-2 ptr-25 R05D8.11 R10D12.1 R12C12.10 skpo-2 spia-1 T01D1.8 T13C5.3 T13C5.7 T26C5.2 T27A10.6
ttr-2 txdc-12.2 wrt-1 Y34B4A.10 Y37A1B.7 Y41D4B.6 Y41E3.22 Y42H9AR.5 Y64H9A.2 Y65B4BL.1 ZC434.3 ZC449.1 ZK1307.2

Genes expressed here: enriched, WBPaper00037950; WBPaper00050990; WBPaper00061340 (38):
- F38A6.4 (uncharacterized protein)
- cbn-1 (EF-hand domain-containing protein)
- C14A4.9 (C6 domain-containing protein)
- T01D1.3 (BPTI/Kunitz inhibitor domain-containing protein)
- C45B2.2 (Neuropeptide-Like Protein)
- F49E12.12 (uncharacterized protein)
- C38C6.3 (uncharacterized protein)
- C26B9.7 (ORFan)
- Y81G3A.4 (DUF19 domain-containing protein)
- Y23H5B.8 (T20D4.11-like domain-containing protein)
- T19C4.1 (Secretory carrier membrane protein)
- Y73E7A.8 (Mucin-5AC)
- R07B1.13 (C6 domain-containing protein)
- F35H10.10 (G-protein coupled receptors family 3 profile domain-containing protein)
- C01F1.5 (Peptidase M12A domain-containing protein)
- C17F4.2 (Neuropeptide-Like Protein)
- K02E10.4 (uncharacterized protein)
- lpr-1 (Lipocalin domain-containing protein;Lipocln_cytosolic_FA-bd_dom domain-containing protein)
- F46E10.2 (Glycine-rich cell wall structural protein)
- col-121 (Nematode cuticle collagen N-terminal domain-containing protein)
- R01H10.4 (uncharacterized protein)
- cut-3 (Cuticlin-3)
- Y11D7A.5 (DUF148 domain-containing protein)
- F31C3.6 (Shavenoid isoform B-like N-terminal domain-containing protein)
- clec-230 (C-type lectin domain-containing protein)
- F18C5.5 (Vegetative cell wall protein gp1-like)
- dbd-18 (DB domain-containing protein)
- T20F5.4 (uncharacterized protein)
- C50D2.1 (Ntox44 domain-containing protein;Peptidase S1 domain-containing protein)
- M03B6.3 (uncharacterized protein)
- W03D8.11 (Peptidase M23)
- C42D4.13 (Ground-like domain-containing protein)
- F30A10.2 (uncharacterized protein)
- Y62E10A.19 (Neuropeptide-Like Protein)
- ZC449.2 (Apple domain-containing protein)
- dbd-9 (DB domain-containing protein;uncharacterized protein)
- T22C8.6 (Ntox44 domain-containing protein)
- dpy-3 (Nematode cuticle collagen N-terminal domain-containing protein)

Genes expressed here: enriched, WBPaper00037950; WBPaper00050990; WBPaper00065841 (54):
aass-1, acdh-6, adt-3, B0222.5, B0303.11, C01A2.2, C01C10.2, C06G1.1, C07A9.12, C08E8.3, C30H6.5, catp-3, col-156, cyp-42A1, dos-1, F08F3.4, F15E6.4, F35C11.6, F35F10.1, F38B7.2, F41C3.11, F46G11.2, F47B10.5, F53B3.6, F58E6.13,
F59B10.5, F59E11.5, fkb-4, fkb-7, gmap-3, H23N18.5, haao-1, ins-20, inx-12, K09H9.5, nas-30, pqn-37, ptr-1, rap-3, spig-17, T03F7.7, T06D8.10, T12B3.2, T17H7.7, T19C3.2, T21C9.9, T22B7.3, T27F6.8, ttr-30, Y47G6A.33,
Y4C6B.2, Y53F4B.27, Y54E10A.17, Y71F9B.13

Genes expressed here: enriched, WBPaper00037950; WBPaper00051245 (20):
T04F3.1, fbxa-72, faxc-1, srlf-31, B0205.13, lin-33, R05H10.1, gda-2, M162.5, spig-15, K09G1.1, T03D8.6, sor-3, C09F9.2, acsd-1, C39D10.8, col-160, clic-1, F26E4.2, F20G2.3

Genes expressed here: enriched, WBPaper00050990 (418):
acbp-6, acd-2, aipl-1, anp-1, arp-6, arrd-13, attf-5, B0205.10, B0205.12, B0228.1, B0361.3, B0393.7, B0416.10, B0416.7, B0454.6, B0495.5, bah-1, bbs-8, BE10.3, BE10.4, btf-1, C01B4.7, C01G12.13, C02F5.5, C03B8.2,
C04E12.2, C04F12.12, C05C10.7, C05C12.1, C06E2.1, C08F11.12, C08F8.3, C09D4.3, C09E7.8, C09G5.7, C11H1.9, C14C11.1, C15H11.1, C17E7.4, C17F3.1, C17F4.12, C17H12.3, C18D11.10, C24H10.4, C25G4.7, C27A2.12, C27D6.1, C27D6.3, C28C12.1, C28C12.11,
C29F3.3, C29F5.8, C29F7.10, C29F9.6, C29G2.3, C30G7.3, C34F11.5, C34F6.1, C37A5.3, C41G6.13, C45B2.6, C45G7.4, C46C2.5, C47E12.12, C52B9.8, C55B6.4, C56C10.9, capg-2, cat-2, cbs-2, cdh-10, cdkr-3, ceh-16, cep-1, ces-2,
chd-1, chil-8, clc-18, clec-79, cnp-2, col-123, col-126, col-127, col-149, col-44, col-47, col-51, col-7, com-1, cpg-4, crn-5, cutl-23, cutl-26, cyp-31A2, D1054.19, D2007.2, D2030.8, D2096.6, daam-1, dhs-27,
dkf-1, dmsr-12, dna-2, dog-1, dsb-3, dylt-3, eelo-1, egg-2, eif-2Bdelta, enri-1, ent-3, ets-6, exc-14, F01D5.10, F02H6.3, F11C3.1, F11G11.4, F13A7.11, F15D4.4, F16F9.3, F16G10.11, F16G10.9, F20H11.4, F21C10.9, F21H7.5,
F25E5.16, F25H5.7, F26F2.8, F26F4.9, F28C10.3, F30A10.12, F31E8.5, F32H2.6, F33H2.2, F35D11.4, F35D2.1, F35D2.2, F36A2.10, F36D3.4, F36H1.11, F36H12.3, F37A4.4, F40G12.11, F41C3.1, F41G3.21, F42F12.14, F42G10.1, F43H9.3, F44B9.9, F44D12.2,
F47B8.5, F47G3.3, F47G3.4, F47G6.3, F49B2.6, F49E11.2, F53C3.3, F53H4.6, F54B8.1, F54D5.9, F54E12.2, F54H12.5, F54H5.2, F55C9.15, F55D12.6, F56D2.8, F56D5.5, F59E12.9, fars-2, fbxa-10, fbxa-116, fbxa-118, fbxa-125, fbxa-20, fbxa-97,
fbxb-97, fre-1, fzy-1, gcy-13, gfi-3, glc-2, gldi-7, glo-2, glr-2, grd-4, grl-25, gst-21, gst-35, gtf-2H4, gtnt-53, gur-4, henn-1, hex-5, hmt-1, icp-1, idpa-2, idpc-4, idpp-11, ints-2, inx-10,
irg-1, irld-18, isw-1, K02E11.7, K02F6.7, K04C2.5, K06A4.2, K06B4.15, K07C11.10, K08D12.8, K08E4.7, K09C6.7, K09E2.1, lem-4, lgc-55, lips-6, lipt-1, M18.3, madf-10, madf-8, mans-4, maph-1.3, marc-3, mcm-5, mdss-1,
mec-19, mltn-1, mpst-7, mrp-4, msp-40, msp-64, mys-1, nep-1, nep-3, nhr-142, nhr-145, nkat-3, nlp-45, nonu-1, nop-1, nphp-4, npp-15, npp-3, npr-14, nspb-7, nsph-4.2, ogr-2, par-4, pax-3, pdl-1,
pdxk-1, pepm-1, pes-2.1, phf-14, pif-1, pkhm-2, pot-1, pri-2, psf-3, pssy-2, ptp-8, ptr-13, ptr-9, R01H2.4, R02F2.4, R02F2.5, R04A9.3, R05A10.2, R05A10.4, R06F6.12, R07E5.6, R09A8.5, R09E10.2, R09E10.6, R11E3.1,
R11G10.3, rab-28, rabn-5, rnp-9, rod-1, rrf-3, rsa-1, scc-1, scrm-8, sdha-2, sec-6, set-6, sft-1, smg-9, smz-1, snpc-1.3, spe-12, spe-54, spe-58, spig-12, spig-4, spig-7, srb-9, srd-2, sre-3,
srh-71, srlf-24, srsy-2, ssp-16, swsn-2.2, T05C1.1, T05F1.9, T05G5.4, T06A4.1, T06E4.5, T07A5.7, T07H3.10, T08B6.4, T08D2.5, T09B9.1, T09F5.10, T10H10.2, T12F5.2, T13C5.10, T13F2.4, T16A9.3, T22D1.18, T27A3.5, T28A8.4, taf-11.2,
tag-124, tag-307, tba-9, tbc-6, tfbm-1, tmed-12, tofu-2, trmt-10C.2, ttbk-2.1, ttbk-2.2, ttll-15, ttr-14, twk-34, uba-2, ugt-66, unc-59, urm-1, usp28, utp-20, vab-15, vps-54, W02H5.2, W06F12.3, W06G6.10, W09C3.7,
W09D6.4, wago-2, wbp-4, wht-2, wht-7, xbx-1, Y105E8A.13, Y105E8B.9, Y12A6A.1, Y17G9A.2, Y18H1A.8, Y19D10A.4, Y38A10A.2, Y38F2AR.12, Y38H8A.1, Y39E4B.5, Y42A5A.1, Y43E12A.3, Y45G5AM.5, Y46E12A.5, Y46G5A.18, Y46G5A.29, Y47D3A.13, Y47D9A.3, Y47G6A.19,
Y47G6A.30, Y49E10.4, Y51H7BR.4, Y52B11B.1, Y53C12A.7, Y54G2A.44, Y57A10A.31, Y57G11A.2, Y57G11C.40, Y57G7A.3, Y59H11AM.1, Y61A9LA.3, Y65B4A.8, Y69A2AR.32, Y71F9B.1, Y73F8A.14, Y76B12C.4, Y77E11A.23, Y7A5A.6, Y82E9BR.10, Y82E9BR.18, Y82E9BR.2, Y95B8A.4, Y97E10AL.1, ythc-2,
ZC250.2, ZC416.2, zhp-3, zig-13, ZK1025.2, ZK1025.8, ZK1058.3, ZK1067.3, ZK354.2, ZK354.7, ZK402.1, ZK402.3, ZK470.4, ZK666.14, ZK669.5, ZK688.10, zmp-6, zyg-12

Genes expressed here: enriched, WBPaper00050990; WBPaper00065841 (33):
- Y105C5A.8 (DUF19 domain-containing protein)
- ttr-20 (Transthyretin-like family protein)
- C34F11.8 (Glycine-rich protein)
- col-34 (Cuticle collagen 34)
- F42A8.1 (uncharacterized protein)
- ptr-3 (SSD domain-containing protein)
- chil-13 (GH18 domain-containing protein)
- glam-5 (Nucleotide-diphospho-sugar transferase domain-containing protein)
- col-91 (Putative cuticle collagen 91)
- col-180 (Nematode cuticle collagen N-terminal domain-containing protein)
- vglu-3 (putative vesicular glutamate transporter vglu-3)
- C34C12.7 (PAN/Apple domain-containing protein)
- col-173 (Nematode cuticle collagen N-terminal domain-containing protein)
- fipr-22 (FIP (Fungus-Induced Protein) Related)
- F33A8.7 (Neuropeptide-Like Protein)
- zig-3 (Zwei Ig domain protein zig-3)
- ptr-14 (SSD domain-containing protein)
- srdh-1 (L-serine deaminase)
- C18H9.5 (Major facilitator superfamily (MFS) profile domain-containing protein)
- B0457.2 (Glycine-rich protein)
- ugt-12 (glucuronosyltransferase)
- vap-2 (SCP domain-containing protein)
- ugt-8 (glucuronosyltransferase)
- R02F2.8 (Amino acid transporter transmembrane domain-containing protein)
- lact-8 (Beta-lactamase-related domain-containing protein)
- scav-2 (SCAVenger receptor (CD36 family) related)
- F21A3.3 (EGF-like domain-containing protein)
- tyr-1 (Putative tyrosinase-like protein tyr-1)
- W02H5.8 (Triokinase/FMN cyclase)
- grd-6 (Ground-like domain-containing protein)
- col-79 (Putative cuticle collagen 79)
- dct-8 (DAF-16/FOXO Controlled, germline Tumor affecting)
- best-8 (Bestrophin homolog)

Genes expressed here: enriched, WBPaper00050990; WBPaper00061340; WBPaper00065841 (4):
B0365.9, catp-1, col-182, ZK154.1

Genes expressed here: enriched, WBPaper00050990; WBPaper00061340 (4):
- grd-2 (Ground-like domain-containing protein)
- K02E2.8 (DUF281 domain-containing protein)
- W03D2.9 (DUF7808 domain-containing protein)
- C17F4.3 (Aromatic peroxygenase)

Genes expressed here: enriched, WBPaper00051245 (24):
- ced-6 (Cell death protein 6)
- ttr-15 (Transthyretin-like protein 15)
- vtip-1 (Vha Twelve Interacting Protein)
- usip-1 (U6 snRNA-specific terminal uridylyltransferase)
- cpr-1 (Gut-specific cysteine proteinase)
- cdh-12 (Cadherin domain-containing protein)
- pqn-83 (CX domain-containing protein)
- C54E4.5 (Inositol oxygenase)
- T04A11.2 (Phenazine biosynthesis-like domain-containing protein)
- T01C8.2 (PHB domain-containing protein)
- F52A8.1 (DUF2650 domain-containing protein)
- F41H10.4 (GRIP domain-containing protein)
- stl-1 (Stomatin-like protein stl-1)
- R04B5.5 (Sorbitol dehydrogenase)
- ech-6 (putative enoyl-CoA hydratase, mitochondrial)
- unc-64 (Syntaxin-1A homolog)
- ttr-45 (Transthyretin-like family protein)
- spr-2 (Suppressor of presenilin-2)
- mics-1 (Mitochondrial scaffolding protein 1;PDZ domain-containing protein)
- zipt-11 (Zinc transporter ZIP11)
- moc-6 (Molybdopterin synthase sulfur carrier subunit)
- snx-17 (PX domain-containing protein;Sorting nexin-17 homolog)
- K09E2.3 (DUF1513 domain-containing protein)
- dhs-4 (Short-chain dehydrogenase/reductase 3)

Genes expressed here: enriched, WBPaper00051245; WBPaper00065841 (11):
- nit-1 (CN hydrolase domain-containing protein)
- cyp-32A1 (Cytochrome P450)
- col-117 (Nematode cuticle collagen N-terminal domain-containing protein)
- tyr-4 (ShKT domain-containing protein)
- F41C3.2 (MFS domain-containing protein)
- col-122 (Nematode cuticle collagen N-terminal domain-containing protein)
- srlf-1 (SXP/RAL-2 family protein Ani s 5-like cation-binding domain-containing protein)
- cal-5 (EF-hand domain-containing protein)
- F17A9.5 (NADH:flavin oxidoreductase/NADH oxidase N-terminal domain-containing protein)
- pept-2 (Peptide transporter family 2)
- lgc-32 (Neurotransmitter-gated ion-channel ligand-binding domain-containing protein)

Genes expressed here: enriched, WBPaper00061340; WBPaper00065841 (21):
col-125, col-48, clec-180, F15E6.3, col-97, Y48G8AL.12, brp-1, F53H4.3, F15E6.10, K01D12.9, col-130, dbd-8, R74.2, R12E2.14, nspe-1, lgc-44, ram-2, T01B7.13, F45D3.3, R12E2.15, Y71G12B.25

Genes expressed here: enriched, WBPaper00061340 (38):
osm-8, lron-9, nlp-32, frpr-7, B0205.4, srm-1, wrt-8, C33B4.2, C15C8.8, ZC434.10, Y46G5A.38, T21G5.2, F25E5.2, Y47D3B.3, ins-34, clec-229, F31D4.5, bus-19, col-74, col-54, Y68A4B.3, K05F1.1, F46B3.7, C06E7.88, ven-1,
W03C9.6, T25B2.3, fig-1, W07G4.1, fipr-21, C25H3.15, Y54G2A.76, F46F3.3, F11E6.9, K01D12.8, B0454.8, F46F11.7, fcmt-1

Genes expressed here: enriched, WBPaper00065841 (266):
abch-1, abcx-1, acox-1.2, acs-17, adt-1, adt-2, amt-1, arrd-23, B0272.4, B0361.9, B0410.3, best-1, best-18, bli-2, C04F12.16, C06E7.4, C08B6.10, C10C5.3, C11E4.7, C16B8.3, C17C3.15, C17G10.6, C18D1.2, C27A7.5, C30F12.5,
C31C9.7, C34D1.4, C39B5.5, C39E9.7, C44C1.6, C49H3.16, C50A2.3, C54E10.11, cdh-3, cdh-9, cdr-2, ceeh-1, ceeh-2, ceh-45, ceh-6, cest-4, clec-245, clec-246, cnc-10, col-10, col-109, col-110, col-111, col-118, col-12,
col-13, col-138, col-145, col-154, col-155, col-158, col-161, col-166, col-167, col-168, col-3, col-49, col-60, col-62, col-63, col-69, col-71, col-73, col-88, col-95, cpt-3, cpt-5, crim-1, ctl-2, cut-4,
cutl-12, cutl-16, cutl-20, cutl-3, cyp-13A10, cyp-13A2, cyp-14A1, cyp-14A2, cyp-14A5, cyp-25A3, cyp-29A3, cysl-3, D2021.4, D2023.1, D2030.12, daf-6, dbd-15, dct-7, del-6, dhs-8, dpf-6, dpy-4, dpy-6, E01G4.6, E04A4.3,
egl-5, epic-1, epic-2, epic-3, F09F3.8, F10D2.10, F11A5.15, F11A5.9, F11E6.11, F12A10.9, F13B6.1, F14F9.8, F15B9.11, F16B4.7, F21G4.1, F23F12.12, F26F12.5, F31F7.1, F33D11.16, F36G9.7, F37C4.6, F43G6.4, F44F4.3, F48C1.8, F48D6.4,
F53A9.6, F53A9.7, F53A9.8, F55A12.6, F55B11.4, F58A3.3, F58A6.1, F59C6.16, F59E11.6, far-4, fat-5, fbn-1, fbxb-80, fbxl-5, fipr-13, fipr-23, fipr-24, gad-3, glc-1, gpx-6, grdn-1, grsp-1, grsp-2, gst-14, gst-2,
H14N18.4, H40L08.2, ham-1, his-3, his-4, ifa-1, igcm-3, irld-6, K02C4.2, K02E11.10, K05F1.10, K09H11.4, lact-2, lact-3, lec-6, lec-8, lgmn-1, lin-11, M03F4.6, M60.4, maoc-1, mboa-1, mfsc-1, nas-33, nhr-80,
nlp-25, nlp-28, nspg-1, oac-29, ora-1, pana-1, pept-3, poml-3, ptr-11, ptr-22, pugs-11, rol-1, rol-8, slc-17.9, spig-13, spig-16, sptf-1, srlf-7, str-176, str-87, sym-1, T01D3.3, T03F6.4, T04C12.33, T04F8.8,
T08B1.4, T24C2.5, T25G12.11, T25G12.3, T27A3.8, twk-22, twk-47, tyr-5, ugt-13, ugt-21, ugt-25, ugt-36, ugt-37, ugt-4, ugt-40, ugt-41, ugt-42, ugt-46, ugt-60, unc-132, vab-23, W03F9.11, W03F9.4, W06A11.1, W08A12.2,
W10G11.1, W10G11.3, xxxp-1, Y105C5B.5, Y106G6D.6, Y106G6E.1, Y106G6E.3, Y113G7A.16, Y119D3B.21, Y15E3A.4, Y17G9A.4, Y22D7AL.6, Y37A1A.2, Y37A1A.3, Y38F1A.4, Y39C12A.2, Y46H3A.4, Y47D7A.11, Y47D7A.13, Y47D7A.15, Y47D7A.9, Y48G8AL.16, Y53G8B.2, Y57G11C.31, Y73B6BL.44,
Y77E11A.12, Y7A9A.79, Y87G2A.2, ZC196.3, ZC250.4, ZC513.7, zipt-2.2, ZK1025.3, ZK180.6, ZK353.2, ZK550.6, ZK795.6, ZK829.1, ZK84.1, ZK930.2, zmp-3

Genes expressed here: partial, WBPaper00005281 (4):
- tag-250 (Putative protein tag-250)
- R13H4.5 (F-box domain-containing protein)
- Y6B3B.1 (Titin-like)
- mct-3 (Major facilitator superfamily (MFS) profile domain-containing protein)

Genes expressed here: uncertain, WBPaper00044287 (4):
- cyld-1 (ubiquitinyl hydrolase 1)
- K05B2.2 (RAB6-interacting golgin;Ras-associating domain-containing protein)
- nemp-1 (Nuclear envelope integral membrane protein)
- R11H6.5 (DZF domain-containing protein)
